# Distal Myopathy

Organism: Homo sapiens
Source: miEAA, HMDD precursor

microRNAs (5):
- hsa-mir-1-1
- hsa-mir-1-2
- hsa-mir-133a-1
- hsa-mir-133a-2
- hsa-mir-206
